GO term: metanephric nephron development
Species: Rattus norvegicus
Database: Gene Ontology annotations
Description: The process whose specific outcome is the progression of a nephron in the metanephros over time, from its formation to the mature structure. A nephron is the functional unit of the kidney.
Identifier: GO:0072210
Parent terms: is a nephron development; part of metanephros development
Child terms with annotated genes: metanephric glomerulus development (11); proximal/distal pattern formation involved in metanephric nephron development (2); metanephric nephron morphogenesis (19)
Aspect: biological process
Evidence codes: ISO sequence orthology

Genes annotated directly (4):
- Foxd1 (forkhead box D1): involved in, ISO
- Tfap2a (transcription factor AP-2 alpha): involved in, ISO
- Tfap2b (transcription factor AP-2 beta): involved in, ISO
- Wnt4 (Wnt family member 4): acts upstream of or within, ISO

Further genes annotated to more specific terms (28):
Aqp1 Cd34 Fmn1 Gdnf Grem1 Hes1 Hes5 Irx1 Irx2 Kif26b Lamb2 Lgr4 Lhx1 Nphs2 Osr1 Pax2 Pax8 Pdgfb Pdgfra Pdgfrb Pkd1 Sall1 Six2 Smo Sox8
Sox9 Tcf21 Wt1
